PHF21A (PHD finger protein 21A)
Homo sapiens, ChEA3 tissue library, colon

Content: genes co-expressed with the factor in samples of this tissue

Co-expressed genes (300):
NLRP1, MOB3A, CYTH4, MSL3, WIPF1, ARRB2, ITGAX, BCL6, PPP1R18, FMNL1, THEMIS2, LRRK2, ZNF467, WAS, APBB1IP, ARHGAP9, HRH2, FGR, SPI1, PPM1M, RIN3, LAPTM5, NFAM1, CFP, SELPLG,
HCLS1, RAC2, FES, SIPA1, LILRB3, HCK, LSP1, BIN2, ALOX5, RGS19, TMEM71, SH2D3C, ARHGEF6, PIK3R5, FGD3, PIK3CD, PREX1, NOD2, CREB5, JAML, ARHGDIB, KCNAB2, RASGRP4, MYO1G, ITGAM,
PILRA, ARHGAP30, ARHGAP25, LRRC25, PARVG, JAK3, FYB1, LCP1, GLT1D1, PSTPIP1, GPSM3, NCF1, INPP5D, LILRB2, PLCB2, ADAM8, NCF2, DOK3, ITGB2, IQSEC1, MYO1F, STX11, RASSF2, SLA, FPR1,
EVI2B, SIGLEC9, P2RY13, NFE2, CD53, RASSF5, VAV1, GAB3, LILRA6, MRTFA, EVL, ADGRG3, SELL, ABTB1, ATG16L2, SIRPB2, PACS1, SIGLEC5, STAT5B, SIRPB1, SMAP2, PRKCB, ALPL, GMFG, DENND3,
NCF1B, LAT2, PTPRC, LILRA1, OSCAR, FUT7, AC018755.18, TREML2, MNDA, BASP1, SSH2, ICAM3, TLR8, RGS14, SNN, TBKBP1, NME8, CD37, DENND4B, AKNA, CXCR1, VSIR, NLRC4, NAGK, RIPOR2,
IL10RA, LST1, ARAP1, NCF1C, ADCY7, ITGAL, ADGRE3, FOLR3, CARD8, SEMA4D, CDC42SE1, TNFRSF10C, CORO1A, GIMAP4, DENND5A, RP11-206L10.2, GPR27, HK3, SEMA4A, CD300A, IKZF1, STAT5A, RASGRP2, IL17RA, CLEC2B,
TRAF3IP3, FAM157A, CSF2RB, LILRA5, RNF24, ANKRD13D, PTAFR, RNF166, PTPN6, NCF4, CR1, RP4-669L17.8, FCGR3A, SNX20, CLEC4A, POU2F2, CXCR2, TSPAN32, IL16, CBFA2T3, ADGRE5, SEPTIN6, TMEM121B, VNN2, CD48,
ARHGEF1, C11orf21, DOCK2, S1PR4, C16orf54, STK10, MMP25, LIMD2, LILRA2, RARA, TAGAP, DPEP2, PLEKHO2, SLC11A1, PRAM1, R3HDM4, RASAL3, TNFRSF8, C19orf38, RP4-576H24.2, SP110, CLEC7A, CLEC12A, ARHGAP45, CELF2,
CSF3R, ACAP1, GLIPR2, CD300LF, CMTM2, PGS1, TLR1, TNFRSF1B, YPEL3, LINGO3, AGER, CDH23, TLR2, EVI2A, C5AR1, STIMATE-MUSTN1, S100A9, IPCEF1, CYBC1, TMC8, TBC1D10C, SLC12A6, RGS2, LLNLF-173C4.1, FAM78A,
LYN, FCMR, RGS18, CX3CR1, FFAR2, CLEC4D, FCGR1BP, MAP3K3, SASH3, CERKL, GCA, CEACAM4, ZDHHC18, FCHO1, BTK, IFITM2, IL2RB, SLC25A37, CD300LB, P2RX1, SAP25, NTNG2, PLXNC1, LPAR2, CD3E,
GIMAP7, AQP9, SRGN, SLC15A3, RUNX3, RP11-34P13.15, ADORA2A, SYNGAP1, LRCH4, P2RY8, AGAP2, RCSD1, CD300C, TLR6, SLC46A2, TTC24, PHF12, CD1D, MAP4K1, CDKN2D, HVCN1, DOK2, GYPC, GNG2, GIT2,
FRAT1, HLA-E, RP11-1094M14.8, SHKBP1, CCR7, TNFAIP2, PTPRCAP, CSTA, DOCK8, SH2B2, LLNLF-173C4.2, HLA-C, IFI16, ALOX5AP, OLIG1, LILRB1, RHBDF2, CNPY3, TLR5, MCEMP1, IGSF6, DEF6, CORO7, RP11-229P13.27, TRAT1
